Compound: Tropanyl-3,5-dimethylbenzoate
Species: Homo sapiens
Database: Probes & Drugs

Targets (4):
- CYP2D6 (cytochrome P450 family 2 subfamily D member 6 (gene/pseudogene)): biochemical pActivity 6.6
- CYP2C19 (cytochrome P450 family 2 subfamily C member 19): biochemical pActivity 4.4
- CYP1A2 (cytochrome P450 family 1 subfamily A member 2): biochemical pActivity 4.6
- LEF: biochemical pActivity 5.1
